Organism: Homo sapiens
Source: Biocyc, Enrichment Map gene sets

Genes (6):
- ACSS3 (acyl-CoA synthetase short chain family member 3)
- ACSS2 (acyl-CoA synthetase short chain family member 2)
- ADH1B (alcohol dehydrogenase 1B (class I), beta polypeptide)
- ALDH3A2 (aldehyde dehydrogenase 3 family member A2)
- ALDH2 (aldehyde dehydrogenase 2 family member)
- ACSS1 (acyl-CoA synthetase short chain family member 1)

Pathway: ethanol degradation II
Identifier: PWY66-21
